Gene set: Oxygen (HMDB01377)
Species: Homo sapiens
Database: Enrichr library HMDB Metabolites
Set type: enzymes and proteins linked to a metabolite
Resource: http://www.hmdb.ca/downloads

Genes (148):
ALOX5, SOD2, PLOD1, CYP2S1, COX7A1, CYP4F3, PTGS1, FMO1, SCD5, PIPOX, COX8C, IDO2, CYP4B1, MT-CO2, NGB, CYP7A1, ZNF554, CDO1, CYP2A6, NOS1, SOD3, XDH, AOC3, COX7B, ALOX15B,
CYP2C8, COX7A2L, DOHH, CP, MT-CO1, CYP7B1, COX7A2, MAOB, CYP2F1, PHYH, CYP4Z1, HAO1, HBG2, CYP3A5, CYP1B1, HAAO, LOX, DBH, FMO5, BCO1, HBD, NSDHL, COX4I1, P4HA2, CYP2B6,
CYP1A1, SCD, MSMO1, SUOX, CYP4A11, COX4I2, FTMT, AOC2, PLOD2, QSOX2, PPOX, CYP3A7, CYP2A7, FMO2, TYR, HGD, CPOX, CYP27B1, ADO, ASPH, AOX1, CYP11B1, KMO, PNPO, CYP2C9,
SC5D, PAM, ALOX12, CYP1A2, DKFZP686B0215, AOC1, FTH1, RP11-122K13.11, IDO1, CYP3A43, CYP46A1, COX6A1, SOD1, HMOX1, CYP11A1, DDO, P4HA1, PAH, CYP51A1, NOS2, P4HA3, HSD17B7, CYP4X1, HBB, TMLHE,
CH25H, COX7C, ACOX3, COX6B1, CYP19A1, HPD, COX7B2, TPH1, CYP11B2, ALOX15, FMO3, COX6B2, TDO2, TH, CYP2E1, PLOD3, CYP3A4, HAO2, CYP39A1, COX8A, COX6C, MIOX, CYP2D6, PCYOX1, HBA1,
CYP2C19, CAT, TPH2, CYP21A2, QSOX1, COX6A2, MAOA, CYP2A13, BBOX1, CYP4A22, COX5B, FMO4, DAO, CYP4F2, PTGS2, DHODH, CYP27A1, CYP17A1, MB, CYP2J2, HIF1AN, ACOX1, CYGB
